Organism: Homo sapiens
Source: miEAA, NPInter mature

microRNAs (32):
- hsa-miR-1244
- hsa-miR-1263
- hsa-miR-141-3p
- hsa-miR-148a-3p
- hsa-miR-149-3p
- hsa-miR-150-3p
- hsa-miR-152-3p
- hsa-miR-185-3p
- hsa-miR-200a-3p
- hsa-miR-2117
- hsa-miR-22-3p
- hsa-miR-299-3p
- hsa-miR-30b-3p
- hsa-miR-377-3p
- hsa-miR-4269
- hsa-miR-4273
- hsa-miR-4306
- hsa-miR-503-5p
- hsa-miR-513a-3p
- hsa-miR-517-5p
- hsa-miR-518d-3p
- hsa-miR-518e-3p
- hsa-miR-518f-3p
- hsa-miR-519a-3p
- hsa-miR-519b-3p
- hsa-miR-519c-3p
- hsa-miR-520c-3p
- hsa-miR-522-3p
- hsa-miR-523-3p
- hsa-miR-526a-5p
- hsa-miR-548n
- hsa-miR-603

microRNA set: PTPRN
